Organism: Homo sapiens
Source: Alliance of Genome Resources disease annotations
Evidence codes: IAGP association of genotype and phenotype

Associated genes (1):
- IL13 (interleukin 13): implicated, IAGP PMID:19220774

Disease: peanut allergy
A legume allergy that is an allergy or hypersensitivity to dietary substances from peanuts causing an overreaction of the immune system which in a small percentage of people may lead to severe physical symptoms.
Identifier: DOID:4378
Synonyms: allergy to peanuts; groundnut hypersensitivity; peanut allergic reaction; peanut allergies; peanut hypersensitivity
Parent terms: is a legume allergy
